Organism: Caenorhabditis elegans
Source: WormEnrichr library GO Molecular Function GeneRIF Predicted zscore
Set type: genes predicted for the term from their co-expression with genes already linked to it

Genes (200):
abts-3, acy-1, aex-3, agr-1, apa-2, atgp-1, B0198.3, bam-2, bug-1, C02B10.3, C11E4.6, C29H12.6, C34F6.10, C35E7.4, camt-1, ccb-1, cdh-9, cdka-1, ceh-6, cest-19, cfi-1, che-12, che-2, che-3, chts-1,
cla-1, clip-1, cpna-5, ctbp-1, cutl-26, daf-19, daf-5, ddr-2, dep-1, dgk-1, dip-2, dyn-1, egl-19, egl-2, egl-30, egl-44, egl-8, ephx-1, exc-5, exc-7, F07A5.4, F10E7.9, F10G8.8, F11D5.1, F25F8.1,
F26F12.3, F28C1.3, F28E10.1, F32B5.7, F33G12.6, F42C5.9, F47G4.4, F54E4.3, F57A8.1, fmi-1, fmil-1, frm-3, ftt-2, gbb-1, gfrl-1, gid-2, gogo-1, gpa-7, gpb-1, gpcp-1, grk-1, H10E21.5, H11E01.3, hda-4, hif-1,
hlb-1, hlh-30, inx-1, jac-1, jip-1, jmjd-3.1, jnk-1, jph-1, K02A6.3, K05F1.6, K09F5.6, kin-29, klc-2, lad-2, ldb-1, let-526, lgc-39, lin-14, lin-17, lin-59, lrch-1, M02E1.1, M03C11.1, madd-2, madd-4,
magi-1, mapk-15, marc-5, max-1, mfsd-6, mig-10, mig-39, miz-1, mpz-1, nab-1, ncam-1, nep-21, nhr-1, nlr-1, nrx-1, olrn-1, pac-1, pitp-1, plc-1, plx-2, ptp-1, ptp-3, ptr-5, qui-1, R04E5.8,
rbf-1, rgs-1, rgs-6, rhgf-1, rig-1, rig-3, rpm-1, rrc-1, sad-1, sem-4, shn-1, sipa-1, slo-1, sma-9, spc-1, stn-1, sup-12, sup-37, syd-1, syd-2, syd-9, syg-1, syg-2, T13H5.1, T14B1.1,
T28D6.4, tag-278, tax-6, toca-1, toe-4, tol-1, tpa-1, trk-1, ttbk-7, ttx-1, ttyh-1, unc-1, unc-10, unc-103, unc-115, unc-13, unc-14, unc-16, unc-18, unc-2, unc-33, unc-36, unc-41, unc-43, unc-44,
unc-53, unc-70, unc-73, unc-79, unc-80, unc-83, unc-86, unc-9, vab-3, W03G11.4, W06H8.6, wdfy-3, Y43F8C.3, Y54G2A.26, Y64G10A.7, Y73F8A.5, Y97E10AR.1, Y9C2UA.1, zag-1, ZC443.3, zfh-2, zfp-1, ZK265.7, ZK287.1, zoo-1

Set: small GTPase binding (GO:0031267)
